smooth muscle cell proliferation
Gallus gallus, Gene Ontology annotations

The multiplication or reproduction of smooth muscle cells, resulting in the expansion of a cell population.

Identifier: GO:0048659
Synonyms: SMC proliferation
Parent terms: is a muscle cell proliferation
Aspect: biological process
Evidence codes: IEA electronic annotation; ISS sequence or structural similarity

Genes annotated directly (2):
- NAA35 (N(alpha)-acetyltransferase 35, NatC auxiliary subunit): involved in, ISS
- CCN3 (cellular communication network factor 3): involved in, IEA
